GO term: ITP diphosphatase activity
Species: Dictyostelium discoideum
Database: Gene Ontology annotations
Description: Catalysis of the reaction: ITP + H2O = IMP + H+ + diphosphate.
Identifier: GO:0036220
Synonyms: inosine-5'-triphosphate pyrophosphohydrolase activity; ITP pyrophosphatase activity
Parent terms: is a nucleoside triphosphate diphosphatase activity
Aspect: molecular function
Evidence codes: IBA biological aspect of ancestor; IEA electronic annotation

Genes annotated directly (1):
- itpa (inosine triphosphatase): enables, IEA; IBA
